Disease: restrictive dermopathy 2
Species: Homo sapiens
Database: Rat Genome Database disease ontology annotations
Description: A restrictive dermopathy that has material basis in heterozygous mutation in the LMNA gene on chromosome 1q22.
Identifier: DOID:0070370
Synonyms: lethal restrictive dermopathy 2; RSDM2
Parent terms: is a restrictive dermopathy
Evidence codes: IAGP association of genotype and phenotype

Genes annotated directly (1):
- LMNA (lamin A/C): IAGP from OMIM; IAGP from ClinVar PMID:10080180; IAGP from ClinVar PMID:10587585; 20 more
